Organism: Homo sapiens
Source: DoRothEA
Confidence scale: A (highest, curated) to E (lowest, predicted from motifs or co-expression)

Confidence C, positive mode of regulation (52):
- GLIS3 (GLIS family zinc finger 3)
- RALGAPA2 (Ral GTPase activating protein catalytic subunit alpha 2)
- NBAS (NBAS subunit of NRZ tethering complex)
- QTMAN (queuosine-tRNA mannosyltransferase)
- GABRB3 (gamma-aminobutyric acid type A receptor subunit beta3)
- FAM107B (family with sequence similarity 107 member B)
- LMO1 (LIM domain only 1)
- RTN1 (reticulon 1)
- MYT1L (myelin transcription factor 1 like)
- TENM4 (teneurin transmembrane protein 4)
- ARHGEF28 (Rho guanine nucleotide exchange factor 28)
- SYNE1 (spectrin repeat containing nuclear envelope protein 1)
- BACH2 (BACH transcriptional regulator 2)
- ARHGAP42 (Rho GTPase activating protein 42)
- ITPR2 (inositol 1,4,5-trisphosphate receptor type 2)
- XXYLT1 (xyloside xylosyltransferase 1)
- HNF4A (hepatocyte nuclear factor 4 alpha)
- MBNL2 (muscleblind like splicing regulator 2)
- SLC8A1 (solute carrier family 8 member A1)
- SYNE2 (spectrin repeat containing nuclear envelope protein 2)
- CMIP (c-Maf inducing protein)
- DYNC1I1 (dynein cytoplasmic 1 intermediate chain 1)
- USP6NL (USP6 N-terminal like)
- FRYL (FRY like transcription coactivator)
- DYM (dymeclin)
- DST (dystonin)
- BCR (BCR activator of RhoGEF and GTPase)
- DYRK1A (dual specificity tyrosine phosphorylation regulated kinase 1A)
- RUNX1 (RUNX family transcription factor 1)
- FTO (FTO alpha-ketoglutarate dependent dioxygenase)
- DCDC1 (doublecortin domain containing 1)
- CARMIL1 (capping protein regulator and myosin 1 linker 1)
- DMD (dystrophin)
- NAV2 (neuron navigator 2)
- MACROD2 (mono-ADP ribosylhydrolase 2)
- PRKCH (protein kinase C eta)
- RBFOX3 (RNA binding fox-1 homolog 3)
- TCF4 (transcription factor 4)
- CHN2 (chimerin 2)
- GCK (glucokinase)
- SORBS1 (sorbin and SH3 domain containing 1)
- MTUS2 (microtubule associated scaffold protein 2)
- DAAM1 (dishevelled associated activator of morphogenesis 1)
- NEDD4L (NEDD4 like E3 ubiquitin protein ligase)
- ZNF385D (zinc finger protein 385D)
- ZPLD1 (zona pellucida like domain containing 1)
- LHFPL2 (LHFPL tetraspan subfamily member 2)
- PCNX2 (pecanex 2)
- INS (insulin)
- ARHGEF3 (Rho guanine nucleotide exchange factor 3)
- ADA (adenosine deaminase)
- PLD1 (phospholipase D1)

Transcription factor: PDX1 (pancreatic and duodenal homeobox 1)
